# 9-Hydroxycamptothecin

Organism: Homo sapiens
Source: DSigDB
Evidence: ChEMBL activity

Targets (1):
- EHMT2 (euchromatic histone lysine methyltransferase 2): Potency 2511.9 nM
